Organism: Mus musculus
Source: Gene Ontology annotations
Aspect: cellular component
Evidence codes: ISO sequence orthology

Genes annotated directly (2):
- Cyth2 (cytohesin 2): is active in, ISO
- Nptx2 (neuronal pentraxin 2): is active in, ISO

Further genes annotated to more specific terms (11):
- Akap9 (A kinase anchor protein 9)
- Cnksr2 (connector enhancer of kinase suppressor of Ras 2)
- Dgkb (diacylglycerol kinase, beta)
- Dgki (diacylglycerol kinase, iota)
- Fgf22 (fibroblast growth factor 22)
- Olfm1 (olfactomedin 1)
- Olfm2 (olfactomedin 2)
- Pde10a (phosphodiesterase 10A)
- Rnf10 (ring finger protein 10)
- Scrib (scribbled planar cell polarity)
- Tiam1 (T cell lymphoma invasion and metastasis 1)

GO term: extrinsic component of postsynaptic specialization membrane
The component of the postsynaptic specialization membrane consisting of gene products and protein complexes that are loosely bound to one of its surfaces, but not integrated into the hydrophobic region.
Identifier: GO:0098892
Parent terms: is a extrinsic component of postsynaptic membrane; part of postsynaptic specialization membrane
Child terms with annotated genes: extrinsic component of postsynaptic density membrane (11)
